# Lenalidomide

Organism: Homo sapiens
Source: DSigDB
Evidence: text mining of abstracts

Genes named with it (49):
- AURKB (aurora kinase B): PMID 20130600, 21430070, 22407059, 20416083, 21520044, 21326166
- BCL2 (BCL2 apoptosis regulator): PMID 22171982, 21030350, 21415964, 20425394, 24085367, 24705344
- BTK (Bruton tyrosine kinase): PMID 23872784, 22895878, 22507791, 24085367, 22975686, 21658626
- CASP3 (caspase 3): PMID 21856771, 22717623, 22761710, 24982344, 24706190, 20805366
- CASP8 (caspase 8): PMID 20805366, 19965674, 22522886, 24739012, 21724551
- CASP9 (caspase 9): PMID 20805366, 19965674, 21047686, 24739012, 21724551
- CBLL2 (Cbl proto-oncogene like 2): PMID 24840055, 24292625, 25016816, 24328678, 25043012, 22003441
- CD34 (CD34 molecule): PMID 20421869, 20825315, 20479709, 21674573, 22484324, 21658654
- CD4 (CD4 molecule): PMID 23922218, 20978269, 23912351, 22774993, 24757092, 23801633
- CD8A (CD8 subunit alpha): PMID 23922218, 22774993, 23801633, 24237448, 24335103, 23325833
- CDC25C (cell division cycle 25C): PMID 20359632, 24018623, 21322779, 24627193, 24319254
- CDT1 (chromatin licensing and DNA replication factor 1): PMID 21825263, 21825263, 21322779, 24659021, 24659021, 22525275
- CEBPZ (CCAAT enhancer binding protein zeta): PMID 22792112, 21454219, 22998641, 22687457, 24608734, 24706190
- CRBN (cereblon): PMID 23233657, 24206017, 24813887, 23252516, 23992230, 24840055
- CSF2 (colony stimulating factor 2): PMID 22997574, 21149673, 23510862, 23510862, 23982484, 20383346
- CSF3 (colony stimulating factor 3): PMID 20421869, 23591714, 23591714, 22248715, 22248715, 21637283
- CSH1 (chorionic somatomammotropin hormone 1): PMID 20472288, 20012563, 23257466, 22975377, 24085367, 20954334
- CYREN (cell cycle regulator of NHEJ): PMID 20589379, 22389216, 23233603, 20351701, 22463096, 23256832
- DDR2 (discoidin domain receptor tyrosine kinase 2): PMID 22329352, 24210217, 21632854, 22961061, 22961061, 23288641
- FGF23 (fibroblast growth factor 23): PMID 23506134, 23506134, 20491881, 20491881, 22929976, 20733155
- GCK (glucokinase): PMID 22666210, 20978144, 24238760, 23511791, 21960118, 20052472
- HBB (hemoglobin subunit beta): PMID 24926257, 23432724, 20072152, 20491881, 22448704, 22508368
- IKZF1 (IKAROS family zinc finger 1): PMID 24501310, 24840055, 24292623, 20570445, 24292625, 24328678
- IKZF3 (IKAROS family zinc finger 3): PMID 24840055, 24292623, 24292625, 24328678, 25043012, 24914135
- IL10 (interleukin 10): PMID 21748755, 23349394, 23349394, 22733396, 23922218, 22881386
- IL2 (interleukin 2): PMID 23168019, 21858802, 20978269, 20978269, 21130040, 24292625
- IL6 (interleukin 6): PMID 22440400, 24474467, 21215621, 23609417, 21999626, 23760401
- IRF4 (interferon regulatory factor 4): PMID 21707574, 23252516, 23252516, 23992230, 22766978, 23565715
- JAK2 (Janus kinase 2): PMID 23391517, 22829071, 21430070, 22668122, 24749769, 20739725
- LDHA (lactate dehydrogenase A): PMID 23796988, 22961993, 23087795, 22837533, 24227817, 20739955
- MCL1 (MCL1 apoptosis regulator, BCL2 family member): PMID 21551245, 21812019, 24236538, 22533681, 22239010, 23532886
- MIR145 (microRNA 145): PMID 22929976, 20733155, 24507813, 22983750, 24627193
- MTOR (mechanistic target of rapamycin kinase): PMID 24761838, 20574673, 24749769, 21658626, 24178346, 20618339
- MYC (MYC proto-oncogene, bHLH transcription factor): PMID 21707574, 21189262, 24705344, 22552008, 23318440
- MYOM2 (myomesin 2): PMID 23318971, 23293370, 21921444, 23975678, 23196469, 20420180
- NFKB2 (nuclear factor kappa B subunit 2): PMID 24608734, 19965642, 22983750, 21724551, 20594187
- NSG1 (neuronal vesicle trafficking associated 1): PMID 22975377, 21551245, 21062912, 21120582, 21724551, 20088798
- PPARG (peroxisome proliferator activated receptor gamma): PMID 24212063, 23318971, 21307145, 22488443, 23335406, 24782932
- PR@: PMID 24723438, 19584825, 23892921, 22504925, 23727683, 24452148
- PRSS2 (serine protease 2): PMID 24712857, 21677134, 22246035, 19965644, 23982484, 20088798
- RTEL1 (regulator of telomere elongation helicase 1): PMID 23992322, 22761620, 22687457, 20658952, 21530769, 22789917
- SDC1 (syndecan 1): PMID 22816680, 23419151, 22766978, 21389327, 22988056, 21321360
- SH3PXD2A (SH3 and PX domains 2A): PMID 21902684, 21860025, 23233603, 23891188, 24705344, 22160035
- TACR2 (tachykinin receptor 2): PMID 24319176, 22608605, 19773257, 24149438, 21440080, 24086952
- TNF (tumor necrosis factor): PMID 21215621, 22608605, 23636891, 24170980, 23573828, 21159364
- TP53 (tumor protein p53): PMID 22261445, 23614682, 22933333, 21679253, 21519010, 21519010
- TRAPPC9 (trafficking protein particle complex subunit 9): PMID 21417834, 20015890, 22936658, 21575928, 22671929, 22188921
- VEGFA (vascular endothelial growth factor A): PMID 20434006, 21677582, 21921444, 24624542, 22826791, 20420180
- YWHAG (tyrosine 3-monooxygenase/tryptophan 5-monooxygenase activation protein gamma): PMID 23273538, 24371786, 21080340, 24819395, 23773898, 24333115
